Synaptic vesicle cycle
Mus musculus, miEAA, KEGG mature

microRNAs (115):
- mmu-let-7b-5p
- mmu-miR-105
- mmu-miR-1188-5p
- mmu-miR-1199-5p
- mmu-miR-124-3p
- mmu-miR-1264-3p
- mmu-miR-129-1-3p
- mmu-miR-129-2-3p
- mmu-miR-129-5p
- mmu-miR-1306-5p
- mmu-miR-136-5p
- mmu-miR-139-5p
- mmu-miR-140-5p
- mmu-miR-149-5p
- mmu-miR-150-5p
- mmu-miR-153-3p
- mmu-miR-15a-5p
- mmu-miR-16-5p
- mmu-miR-17-5p
- mmu-miR-181a-5p
- mmu-miR-1896
- mmu-miR-1903
- mmu-miR-1983
- mmu-miR-199a-3p
- mmu-miR-199b-3p
- mmu-miR-19a-3p
- mmu-miR-19b-3p
- mmu-miR-1b-3p
- mmu-miR-202-5p
- mmu-miR-204-5p
- mmu-miR-207
- mmu-miR-211-5p
- mmu-miR-223-3p
- mmu-miR-24-3p
- mmu-miR-26a-5p
- mmu-miR-27a-3p
- mmu-miR-291a-3p
- mmu-miR-294-3p
- mmu-miR-295-3p
- mmu-miR-297a-5p
- mmu-miR-297b-3p
- mmu-miR-297b-5p
- mmu-miR-297c-5p
- mmu-miR-301b-3p
- mmu-miR-302a-3p
- mmu-miR-302b-3p
- mmu-miR-302d-3p
- mmu-miR-3064-5p
- mmu-miR-3085-3p
- mmu-miR-3087-3p
- mmu-miR-3097-5p
- mmu-miR-30e-5p
- mmu-miR-3100-3p
- mmu-miR-3102-3p
- mmu-miR-3110-5p
- mmu-miR-320-3p
- mmu-miR-324-3p
- mmu-miR-329-3p
- mmu-miR-331-3p
- mmu-miR-335-3p
- mmu-miR-340-5p
- mmu-miR-3470a
- mmu-miR-3470b
- mmu-miR-34a-5p
- mmu-miR-34b-5p
- mmu-miR-34c-5p
- mmu-miR-350-3p
- mmu-miR-362-3p
- mmu-miR-362-5p
- mmu-miR-377-3p
- mmu-miR-412-3p
- mmu-miR-425-5p
- mmu-miR-448-3p
- mmu-miR-466a-3p
- mmu-miR-466d-3p
- mmu-miR-466d-5p
- mmu-miR-466e-3p
- mmu-miR-466f-3p
- mmu-miR-466h-5p
- mmu-miR-466i-3p
- mmu-miR-466i-5p
- mmu-miR-466j
- mmu-miR-466k
- mmu-miR-466l-3p
- mmu-miR-466l-5p
- mmu-miR-466m-3p
- mmu-miR-466m-5p
- mmu-miR-466n-5p
- mmu-miR-466o-3p
- mmu-miR-467b-5p
- mmu-miR-467f
- mmu-miR-467g
- mmu-miR-471-3p
- mmu-miR-488-3p
- mmu-miR-489-3p
- mmu-miR-5125
- mmu-miR-5127
- mmu-miR-542-3p
- mmu-miR-547-3p
- mmu-miR-667-3p
- mmu-miR-669f-3p
- mmu-miR-669h-3p
- mmu-miR-669i
- mmu-miR-669j
- mmu-miR-669k-3p
- mmu-miR-669m-5p
- mmu-miR-712-5p
- mmu-miR-713
- mmu-miR-758-3p
- mmu-miR-7a-1-3p
- mmu-miR-7a-2-3p
- mmu-miR-7b-5p
- mmu-miR-876-3p
- mmu-miR-878-3p
- mmu-miR-9-5p
